Deglutition Disorders
Mus musculus, Rat Genome Database disease ontology annotations

Difficulty in SWALLOWING which may result from neuromuscular disorder or mechanical obstruction. Dysphagia is classified into two distinct types: oropharyngeal dysphagia due to malfunction of the PHARYNX and UPPER ESOPHAGEAL SPHINCTER; and esophageal dysphagia due to malfunction of the ESOPHAGUS.

Identifier: DOID:9000123
Synonyms: Deglutition Disorder; Dysphagia; Esophageal Dysphagia; Oropharyngeal Dysphagia; Swallowing Disorder; Swallowing Disorders
Parent terms: is a esophageal disease; is a Pharyngeal Diseases
Child terms with annotated genes: congenital myopathy 10A (1); dyskinesia of esophagus (192)
Evidence codes: IAGP association of genotype and phenotype; IMP mutant phenotype; ISO sequence orthology

Genes annotated directly (149):
- Camk2b (calcium/calmodulin-dependent protein kinase II, beta): ISO from ClinVar PMID:25741868
- Rnh1 (ribonuclease/angiogenin inhibitor 1): ISO from ClinVar PMID:25741868
- Dlat (dihydrolipoamide S-acetyltransferase): ISO from ClinVar PMID:25741868
- Mtor (mechanistic target of rapamycin kinase): ISO from ClinVar PMID:23636326
- Acta1 (actin alpha 1, skeletal muscle): ISO from ClinVar PMID:10508519
- Pogz (pogo transposable element with ZNF domain): ISO from ClinVar PMID:22542183
- Magel2 (MAGE family member L2): ISO from ClinVar PMID:25473036
- Sptan1 (spectrin alpha, non-erythrocytic 1): ISO from ClinVar PMID:25741868
- Tsen34 (tRNA splicing endonuclease subunit 34): ISO from CTD PMID:18711368
- Ep300 (E1A binding protein p300): ISO from ClinVar PMID:25741868
- Alg1 (ALG1 chitobiosyldiphosphodolichol beta-mannosyltransferase): ISO from ClinVar PMID:17576681
- Atp6v0a1 (ATPase, H+ transporting, lysosomal V0 subunit A1): ISO from ClinVar PMID:25741868
- Tspear (thrombospondin type laminin G domain and EAR repeats): ISO from ClinVar PMID:24033266
- Dpagt1 (dolichyl-phosphate N-acetylglucosaminephosphotransferase 1): ISO from ClinVar PMID:22742743
- Htra1 (HtrA serine peptidase 1): ISO from ClinVar PMID:25741868
- Ugp2 (UDP-glucose pyrophosphorylase 2): ISO from ClinVar PMID:25741868
- Taf1 (TATA-box binding protein associated factor 1): ISO from ClinVar PMID:25741868
- Pla2g6 (phospholipase A2, group VI): ISO from ClinVar PMID:19138334
- Gch1 (GTP cyclohydrolase 1): ISO from ClinVar PMID:23660475
- Kdm5a (lysine demethylase 5A): ISO from ClinVar PMID:25741868
- Ube3a (ubiquitin protein ligase E3A): ISO from ClinVar PMID:25212744
- Rnaseh1 (ribonuclease H1): ISO from ClinVar PMID:25741868
- Col7a1 (collagen, type VII, alpha 1): ISO from ClinVar PMID:12787275
- Atp13a2 (ATPase type 13A2): ISO from ClinVar PMID:25741868
- Sucla2 (succinate-Coenzyme A ligase, ADP-forming, beta subunit): ISO from ClinVar PMID:25741868
- Mvk (mevalonate kinase): ISO from ClinVar PMID:10369261
- Atp1a3 (ATPase, Na+/K+ transporting, alpha 3 polypeptide): ISO from ClinVar PMID:25741868
- Dync1h1 (dynein cytoplasmic 1 heavy chain 1): ISO from ClinVar PMID:25741868
- Nars2 (asparaginyl-tRNA synthetase 2 (mitochondrial)(putative)): ISO from ClinVar PMID:25741868
- Klhl7 (kelch-like 7): ISO from ClinVar PMID:25741868
- Egfr (epidermal growth factor receptor): ISO from ClinVar PMID:25741868
- Cntnap1 (contactin associated protein-like 1): ISO from ClinVar PMID:25741868
- Sbds (SBDS ribosome maturation factor): ISO from ClinVar PMID:12496757
- Ahdc1 (AT hook, DNA binding motif, containing 1): ISO from ClinVar PMID:25741868
- Trappc4 (trafficking protein particle complex 4): ISO from ClinVar PMID:25741868
- Psen1 (presenilin 1): ISO from ClinVar PMID:24121961
- Lmna (lamin A): ISO from ClinVar PMID:10080180
- Kcnq3 (potassium voltage-gated channel, subfamily Q, member 3): ISO from ClinVar PMID:28492532
- Cpt2 (carnitine palmitoyltransferase 2): ISO from ClinVar PMID:10090476
- Recql4 (RecQ protein-like 4): ISO from ClinVar PMID:12734318
- Macf1 (microtubule-actin crosslinking factor 1): ISO from ClinVar PMID:25741868
- Wwox (WW domain-containing oxidoreductase): ISO from ClinVar PMID:25741868
- Nono (non-POU-domain-containing, octamer binding protein): ISO from ClinVar PMID:25741868
- Kctd7 (potassium channel tetramerisation domain containing 7): ISO from ClinVar PMID:22606975
- Frmpd4 (FERM and PDZ domain containing 4): ISO from ClinVar PMID:25741868
- Fh1 (fumarate hydratase 1): ISO from ClinVar PMID:28492532
- Cacna1d (calcium channel, voltage-dependent, L type, alpha 1D subunit): ISO from ClinVar PMID:25741868
- Rp1 (retinitis pigmentosa 1 (human)): ISO from ClinVar PMID:11527933
- Ebf3 (early B cell factor 3): ISO from ClinVar PMID:25741868
- Nf1 (neurofibromin 1): ISO from ClinVar PMID:10678181
- Neb (nebulin): ISO from ClinVar PMID:24033266
- Kcnq2 (potassium voltage-gated channel, subfamily Q, member 2): ISO from ClinVar PMID:12742592
- Cacna1a (calcium channel, voltage-dependent, P/Q type, alpha 1A subunit): ISO from ClinVar PMID:18940563
- Uchl1 (ubiquitin carboxy-terminal hydrolase L1): IAGP PMID:11555633
- Cacna1c (calcium channel, voltage-dependent, L type, alpha 1C subunit): ISO from ClinVar PMID:25741868
- Huwe1 (HECT, UBA and WWE domain containing 1): ISO from ClinVar PMID:25741868
- Pclo (piccolo (presynaptic cytomatrix protein)): ISO from ClinVar PMID:25741868
- Syt1 (synaptotagmin I): ISO from ClinVar PMID:15456828
- Mtfmt (mitochondrial methionyl-tRNA formyltransferase): ISO from ClinVar PMID:21907147
- Afg3l2 (AFG3-like AAA ATPase 2): ISO from ClinVar PMID:20725928
- Rps6ka3 (ribosomal protein S6 kinase A3): ISO from ClinVar PMID:11992250
- Csnk2a1 (casein kinase 2, alpha 1 polypeptide): ISO from ClinVar PMID:11574463
- Agtpbp1 (ATP/GTP binding protein 1): ISO from ClinVar PMID:25741868
- Phip (pleckstrin homology domain interacting protein): ISO from ClinVar PMID:25741868
- Gys1 (glycogen synthase 1, muscle): ISO from ClinVar PMID:28492532
- Bap1 (Brca1 associated protein 1): ISO from ClinVar PMID:25741868
- Asxl1 (ASXL transcriptional regulator 1): ISO from ClinVar PMID:25741868
- mt-Nd5 (NADH dehydrogenase 5, mitochondrial): ISO from ClinVar PMID:18977334
- Aldh18a1 (aldehyde dehydrogenase 18 family, member A1): ISO from ClinVar PMID:21739576
- Morc2a (microrchidia 2A): ISO from ClinVar PMID:25741868
- Mycn (Mycn proto-oncogene, bHLH transcription factor): ISO from ClinVar PMID:25741868
- Polr3b (polymerase (RNA) III (DNA directed) polypeptide B): ISO from ClinVar PMID:25339210
- Eef1a2 (eukaryotic translation elongation factor 1 alpha 2): ISO from ClinVar PMID:25741868
- Myh7 (myosin, heavy polypeptide 7, cardiac muscle, beta): ISO from ClinVar PMID:20474083
- Rmnd1 (required for meiotic nuclear division 1 homolog): ISO from ClinVar PMID:28492532
- mt-Nd4 (NADH dehydrogenase 4, mitochondrial): ISO from ClinVar PMID:14581685
- Epg5 (ectopic P-granules 5 autophagy tethering factor): ISO from ClinVar PMID:25741868
- Polg (polymerase (DNA directed), gamma): ISO from ClinVar PMID:11431686
- Lig3 (ligase III, DNA, ATP-dependent): ISO from ClinVar PMID:25741868
- Plaa (phospholipase A2, activating protein): ISO from ClinVar PMID:16199547
- Pyroxd1 (pyridine nucleotide-disulphide oxidoreductase domain 1): ISO from ClinVar PMID:25741868
- Pigo (phosphatidylinositol glycan anchor biosynthesis, class O): ISO from ClinVar PMID:22683086
- Tsen2 (tRNA splicing endonuclease subunit 2): ISO from CTD PMID:18711368
- Foxg1 (forkhead box G1): ISO from ClinVar PMID:1356269
- Tsen54 (tRNA splicing endonuclease subunit 54): ISO from CTD PMID:18711368
- Arid1b (AT-rich interaction domain 1B): ISO from ClinVar PMID:17576681
- Tubb4a (tubulin, beta 4A class IVA): ISO from ClinVar PMID:22791712
- Gria3 (glutamate receptor, ionotropic, AMPA3 (alpha 3)): ISO from ClinVar PMID:20716669
- Acox1 (acyl-Coenzyme A oxidase 1, palmitoyl): ISO from ClinVar PMID:25741868
- Cit (citron): ISO from ClinVar PMID:25741868
- Mks1 (MKS transition zone complex subunit 1): ISO from ClinVar PMID:16415886
- Amer1 (APC membrane recruitment 1): ISO from ClinVar PMID:25741868
- Grin1 (glutamate receptor, ionotropic, NMDA1 (zeta 1)): ISO from ClinVar PMID:25741868
- Mecp2 (methyl CpG binding protein 2): ISO from ClinVar PMID:10508514
- Unc13a (unc-13 homolog A): ISO from ClinVar PMID:25741868
- Ryr1 (ryanodine receptor 1, skeletal muscle): ISO from ClinVar PMID:25741868
- Vps13a (vacuolar protein sorting 13A): ISO from ClinVar PMID:25741868
- Tbck (TBC1 domain containing kinase): ISO from ClinVar PMID:16199547
- Pigq (phosphatidylinositol glycan anchor biosynthesis, class Q): ISO from ClinVar PMID:16199547
- Sox11 (SRY (sex determining region Y)-box 11): ISO from ClinVar PMID:25741868
- Cc2d1a (coiled-coil and C2 domain containing 1A): ISO from ClinVar PMID:25741868
- Atp7b (ATPase, copper transporting, beta polypeptide): ISO from ClinVar PMID:25741868
- Gnb1 (guanine nucleotide binding protein (G protein), beta 1): ISO from ClinVar PMID:19344873
- Actb (actin, beta): ISO from ClinVar PMID:12325076
- Mybpc3 (myosin binding protein C, cardiac): ISO from ClinVar PMID:22958901
- Spop (speckle-type BTB/POZ protein): ISO from ClinVar PMID:25741868
- Itpr1 (inositol 1,4,5-trisphosphate receptor 1): ISO from ClinVar PMID:12824425
- Myorg (myogenesis regulating glycosidase (putative)): ISO from ClinVar PMID:25741868
- Scn4a (sodium channel, voltage-gated, type IV, alpha): ISO from ClinVar PMID:15596759
- Pign (phosphatidylinositol glycan anchor biosynthesis, class N): ISO from ClinVar PMID:25741868
- Kcnv2 (potassium channel, subfamily V, member 2): ISO from ClinVar PMID:17896311
- Ptch1 (patched 1): ISO from ClinVar PMID:25637381
- Brat1 (BRCA1-associated ATM activator 1): ISO from ClinVar PMID:22279524
- Trpa1 (transient receptor potential cation channel, subfamily A, member 1): treatment, ISO PMID:32064725
- Sqstm1 (sequestosome 1): ISO from ClinVar PMID:17188686
- Slc52a3 (solute carrier protein family 52, member 3): ISO from ClinVar PMID:21512156
- Ret (ret proto-oncogene): ISO from ClinVar PMID:24336963
- Gnb2 (guanine nucleotide binding protein (G protein), beta 2): ISO from ClinVar PMID:25741868
- Pot1a (protection of telomeres 1A): ISO from ClinVar PMID:24686849
- Cltc (clathrin heavy chain): ISO from ClinVar PMID:25741868
- Cux1 (cut-like homeobox 1): ISO from ClinVar PMID:25741868
- Pex6 (peroxisomal biogenesis factor 6): ISO from ClinVar PMID:15542397
- Tk2 (thymidine kinase 2, mitochondrial): ISO from ClinVar PMID:12682338
- Gfer (growth factor, augmenter of liver regeneration): ISO from ClinVar PMID:25741868
- Cp (ceruloplasmin): ISO from ClinVar PMID:16629161
- Fasn (fatty acid synthase): ISO from ClinVar PMID:25741868
- Nipbl (NIPBL cohesin loading factor): ISO from ClinVar PMID:15146185
- Kansl1 (KAT8 regulatory NSL complex subunit 1): ISO from ClinVar PMID:24056718
- Auts2 (autism susceptibility candidate 2): ISO from ClinVar PMID:25205402
- Cep63 (centrosomal protein 63): ISO from ClinVar PMID:25741868
- Megf10 (multiple EGF-like-domains 10): ISO from CTD PMID:22101682; ISO from ClinVar PMID:25741868
- Uchl3 (ubiquitin carboxyl-terminal esterase L3 (ubiquitin thiolesterase)): IMP PMID:11555633
- Osgep (O-sialoglycoprotein endopeptidase): ISO from ClinVar PMID:25741868
- Bicd2 (BICD cargo adaptor 2): ISO from ClinVar PMID:25741868
- Ocrl (OCRL, inositol polyphosphate-5-phosphatase): ISO from ClinVar PMID:25741868
- Polr3a (polymerase (RNA) III (DNA directed) polypeptide A): ISO from ClinVar PMID:25741868
- Scn2a (sodium channel, voltage-gated, type II, alpha): ISO from ClinVar PMID:25741868
- Uba2 (ubiquitin-like modifier activating enzyme 2): ISO from ClinVar PMID:25741868
- Chd4 (chromodomain helicase DNA binding protein 4): ISO from ClinVar PMID:25741868
- Stx1b (syntaxin 1B): ISO from ClinVar PMID:25741868
- Ctnna1 (catenin alpha 1): ISO from ClinVar PMID:25741868
- Mre11a (MRE11A homolog A, double strand break repair nuclease): ISO from ClinVar PMID:23080121
- Cftr (CF transmembrane conductance regulator): ISO from ClinVar PMID:10719683
- Polr3h (polymerase (RNA) III (DNA directed) polypeptide H): ISO from ClinVar PMID:25741868
- Grid2 (glutamate receptor, ionotropic, delta 2): ISO from ClinVar PMID:25741868
- Slc6a1 (solute carrier family 6 (neurotransmitter transporter, GABA), member 1): ISO from ClinVar PMID:25741868
- Nsd1 (nuclear receptor-binding SET-domain protein 1): ISO from ClinVar PMID:25741868
- Trpv4 (transient receptor potential cation channel, subfamily V, member 4): ISO from ClinVar PMID:28492532
- Myo7a (myosin VIIA): ISO from ClinVar PMID:25741868

Genes annotated directly: ISO from ClinVar (30):
Sin3a, Ctcf, Chd7, Scyl1, Rph3a, Slc6a3, Lamp2, Aars2, Ttn, Pik3ca, Crebbp, Kmt5b, Npr2, Atpaf2, Pmpcb, Fus, Puf60, Eif5a, Asxl3, Col4a1, Eif2s3x, Orc3, Cul4b, Chd8, Gdi1,
Ddx3x, Smarce1, Slc30a9, Prps1, Adnp

Further genes annotated to more specific terms (144):
Aaas, Abat, Abcc9, Abl1, Actl6a, Aff2, Alg8, Alpl, Ankrd11, Ap4s1, Arid1a, Armc9, Atn1, Braf, Brpf1, Brwd3, Bud13, C3, Cacna1e, Cbl, Ccl26, Cdkl2, Cenpc1, Champ1, Chrnb2,
Cited2, Clcn4, Cldn5, Col1a1, Col1a2, Col5a1, Cxcl15, Deaf1, Dhx9, Dnah11, Dnase1l3, Dnm1l, Dnmt3a, Dscam, Dync2i1, Dyrk1a, Efemp1, Eftud2, Ercc4, Erf, Fbn1, Fgd1, Foxp1, Frrs1l, Gatad2b,
Gck, Gmppa, Grin2a, Grin2b, Gucy1a1, H2-Aa, H2-Ab1, Hadhb, Hcfc1, Hdac8, Hivep2, Hnrnpk, Il1rapl1, Kat6a, Kat6b, Kcna1, Kcnh1, Kdm5b, Kmt2a, Kras, Lama1, Las1l, Madd, Mapk8ip3, Mbtps2,
Mettl23, Mipep, Mpo, Myo15a, Myo6, Nalcn, Nexmif, Nfasc, Ngly1, Nmnat1, Nos1, Notch2, Npc1, Nsd2, Ogt, Pacs1, Pcgf2, Pepd, Pgap3, Pla2g2a, Pmp22, Ppfia3, Pprc1, Pqbp1, Ptger2,
Ptgs2, Ptpn11, Pura, Rac1, Rac3, Rad21, Rai1, Rbbp5, Rbbp8, Rfc1, Scn8a, Sdhd, Sftpc, Sh3bp4, Shank3, Slc12a2, Slc16a2, Slc18a2, Slc20a2, Slc35a2, Slc6a8, Smarca4, Smc1a, Snap25, Spry2,
Sptbn4, Stxbp1, Tac1, Tbcd, Tcf4, Tgds, Tgfb2, Tlr2, Trp63, Tuba1a, Upf3b, Vipr1, Wdr44, Wdr81, Ypel3, Zbtb18, Zbtb20, Zc4h2, Zfp469
